# negative regulation of transcription by RNA polymerase III

Organism: Caenorhabditis elegans
Source: Gene Ontology annotations
Aspect: biological process
Evidence codes: IBA biological aspect of ancestor; IEA electronic annotation; IMP mutant phenotype

Any process that stops, prevents, or reduces the frequency, rate or extent of transcription mediated by RNA polymerase III.

Genes annotated directly (2):
- mafr-1 (Repressor of RNA polymerase III transcription MAF1): involved in, IEA; IBA
- ncl-1 (B box-type domain-containing protein;B-box type zinc finger protein ncl-1;RING-type E3 ubiquitin transferase): involved in, IMP PMID:9508766

Identifier: GO:0016480
Synonyms: down regulation of transcription from RNA polymerase III promoter; down-regulation of transcription from RNA polymerase III promoter; downregulation of transcription from RNA polymerase III promoter; negative regulation of transcription from Pol III promoter; negative regulation of transcription from RNA polymerase III promoter
Parent terms: is a regulation of transcription by RNA polymerase III; is a negative regulation of DNA-templated transcription
Regulates: negatively regulates transcription by RNA polymerase III
